GO term: coproporphyrinogen oxidase activity
Species: Schizosaccharomyces pombe
Database: Gene Ontology annotations
Description: Catalysis of the reaction: coproporphyrinogen III + 2 H+ + O2 = 2 CO2 + 2 H2O + protoporphyrinogen IX.
Identifier: GO:0004109
Synonyms: coprogen oxidase activity; coproporphyrinogen-III oxidase activity; coproporphyrinogenase activity
Parent terms: is a oxidoreductase activity, acting on the CH-CH group of donors, oxygen as acceptor
Aspect: molecular function
Evidence codes: IBA biological aspect of ancestor; IEA electronic annotation

Genes annotated directly (1):
- hem13 (coproporphyrinogen III oxidase): enables, IEA; IBA
